Organism: Rattus norvegicus
Source: Alliance of Genome Resources disease annotations
Evidence codes: IEA electronic annotation

Associated genes (2):
- LOC100361879 (ATP synthase subunit epsilon, mitochondrial-like): implicated via orthology, IEA based on ATP15 (Sce), ATP5F1E (Hsa)
- Atp5f1e (ATP synthase F1 subunit epsilon): implicated via orthology, IEA based on ATP15 (Sce), ATP5F1E (Hsa)

Disease: mitochondrial complex V (ATP synthase) deficiency nuclear type 3
A mitochondrial complex V (ATP synthase) deficiency that has material basis in mutation in the ATP5E gene on chromosome 20q13.
Identifier: DOID:0060332
Synonyms: ATP5F1E-RELATED CONDITION; ATP6V0A4-RELATED CONDITION; DECREASED ACTIVITY OF MITOCHONDRIAL ATP SYNTHASE COMPLEX; MC5DN3; mitochondrial complex V (ATP synthase) deficiency, ATP5E type
Parent terms: is a mitochondrial complex V (ATP synthase) deficiency
